Gene set: androgenstimulated
Species: Homo sapiens
Database: Harmonizome dataset GeneRIF Biological Term Annotations
Set type: biological term
Association: gene-biological term associations from literature-supported statements describing functions of genes
Measurement: association by literature curation

Genes (10):
AR, GREB1, ID1, KLK3, PAK6, PIK3CB, PIK3R1, SOCS3, SRC, SRD5A2
